Organism: Homo sapiens
Source: Enrichr library Rummagene transcription factors
Set type: gene sets mined from supplementary tables of open-access papers
Resource: https://rummagene.com/

Genes (11):
PPP1R12A, RPS6KA1, PRKG2, ACTG1, DRD3, HTR2B, PRKX, PRKY, HGF, PLA2G1B, RHOD

Gene set: PMC3102637-1471-2105-12-99-S2.XLSX-11 Sigpathways In AA P 0 001-Unnamed 59 TEAD1
Study: PMC3102637
